ovary
Drosophila melanogaster, Alliance of Genome Resources curated wild-type expression

Female gonad. It contains about 16-20 ovarioles.

Identifier: FBbt:00004865
Parent terms: is a gonad; is a female-specific anatomical entity; part of adult; part of female reproductive system
Child terms with annotated genes: ovariole (899); ovarian sheath (19); peritoneal sheath muscle cell (7)
Further genes annotated only to more specific terms: 703

Genes expressed here (374):
- spn-E: (oogenesis, northern) PMID:7590230; (adult stage, northern) PMID:7590230
- Klp64D: (adult stage, northern) PMID:1924306
- lncRNA:CR46040: (adult stage, RT-PCR) PMID:36930573
- gus: (adult stage, western) PMID:20123973; (adult stage, RT-PCR) PMID:20123973
- RpL40 (Ribosomal protein L40): (oogenesis, northern) PMID:1381584; (adult stage, northern) PMID:1381584
- ecd: (third instar larval stage, immunohistochemistry) PMID:15128659
- Ssb-c31a (Single stranded-binding protein c31A): (oogenesis, western) PMID:8559667; (adult stage, western) PMID:8559667
- Yeti: (adult stage, northern) PMID:24652835
- mtrm (matrimony): (adult stage, immunohistochemistry) PMID:18052611
- Trp1: (oogenesis, northern) PMID:7957091; (adult stage, northern) PMID:7957091
- grau: (oogenesis stage S10A, in situ reporter) PMID:10683177; (oogenesis stage S3, in situ reporter) PMID:10683177; 12 more
- Nemp: (larval stage, immunohistochemistry) PMID:32923640
- kek5: (adult stage, immunohistochemistry) PMID:19013143
- btz: (adult stage, western) PMID:11481346
- Dhc64C: (adult stage, northern) PMID:8186464
- Atx2: (adult stage, western) PMID:27833845
- Pgant35A: (adult stage, northern) PMID:11925450
- Mt2: (adult stage, in situ reporter) PMID:18183295; (adult stage, in situ reporter) PMID:20679393; 3 more
- Snmp1: (third instar - cleared gut stage, RNA in situ) PMID:21948708
- MBD-like: (adult stage, northern) PMID:12068919
- pip: (adult stage, RT-PCR) PMID:19633171
- Btk: (oogenesis, RNA in situ) PMID:2129225; (adult stage, RNA in situ) PMID:2129225; 3 more
- Clp: (adult stage, northern) PMID:8943320; (oogenesis, northern) PMID:8943320
- Mat89Ba: (adult stage, northern) PMID:9799434
- swa: (oogenesis, western) PMID:7507030; (adult stage, western) PMID:7507030; 1 more
- az2: (adult stage, northern) PMID:9601993
- PolA1: (oogenesis, RNA in situ) PMID:1429896; (adult stage, RNA in situ) PMID:1429896
- twf: (oogenesis, western) PMID:11724820
- yemG3b: (adult stage, RNA in situ) PMID:1699639; (oogenesis, RNA in situ) PMID:1699639
- Nop60B: (oogenesis, RNA in situ) PMID:9829824; (oogenesis, protein expression) PMID:10087258; 1 more
- kay: (adult stage, RT-PCR) PMID:12701108
- bond: (adult stage, in situ reporter) PMID:26369287
- Su(var)205: (adult stage, RT-PCR) PMID:22737079
- qua (quail): (adult stage, northern) PMID:8044841
- Prat (Phosphoribosylamidotransferase): (adult stage, northern) PMID:12698299
- Lis-1: (adult stage, northern) PMID:10498683; (adult stage, northern) PMID:10737922; 1 more
- dom: (adult stage, northern) PMID:11262242
- dpp (decapentaplegic): (adult stage, RT-PCR) PMID:14973291
- sqd: (oogenesis, northern) PMID:7684991; (adult stage, northern) PMID:7684991; 3 more
- PCNA: (oogenesis, northern) PMID:1968224; (adult stage, northern) PMID:1968224
- Rad9: (adult stage, RT-PCR) PMID:17327271; (adult stage, RT-PCR) PMID:22666434
- Gbs-70E: (adult stage, RT-PCR) PMID:24727027
- AdipoR: (adult stage, RT-PCR) PMID:25576925
- yemG3a: (oogenesis, dot blot) PMID:2439394; (oogenesis, dot blot) PMID:1699639; 2 more
- Lectin-galC1: (adult stage, RT-PCR) PMID:16475980
- faf: (oogenesis, in situ reporter) PMID:1295747; (larval stage, immunohistochemistry) PMID:1295747; 3 more
- vret: (adult stage, western) PMID:21831924
- Claspin: (adult stage, western) PMID:22796626
- egg: (adult stage, western) PMID:18493619
- Op29: (adult stage, western) PMID:7691843; (oogenesis, western) PMID:7691843
- grk: (oogenesis, western) PMID:8951789; (adult stage, western) PMID:8951789
- nito: (adult stage, immunohistochemistry) PMID:26324914
- sesB (stress-sensitive B): (adult stage, RT-PCR) PMID:20009008
- capu: (adult stage, northern) PMID:7590229
- RNaseZ: (adult stage, in situ reporter) PMID:23867108
- mars: (adult stage, western) PMID:15261830; (adult stage, RT-PCR) PMID:15261830
- CrebA: (oogenesis, protein function) PMID:1532159; (adult stage, protein function) PMID:1532159
- Herc4: (adult stage, RT-PCR) PMID:26508789
- Spn28F: (adult stage, western) PMID:15979005
- fs(1)K10: (oogenesis, northern) PMID:16453754; (adult stage, northern) PMID:16453754
- Rop: (oogenesis, in situ reporter) PMID:8404533; (adult stage, in situ reporter) PMID:8404533
- fs(1)Ya: (adult stage, western) PMID:10364432; (oogenesis, western) PMID:10364432
- pAbp: (adult stage, northern) PMID:2125288; (adult stage, mass spec) PMID:19101615; 1 more
- toc: (oogenesis, in situ reporter) PMID:8224815; (adult stage, in situ reporter) PMID:8224815
- yemG3.4: (oogenesis, dot blot) PMID:2439394; (oogenesis, dot blot) PMID:1699639; 2 more
- M6 (M6): (adult stage, in situ reporter) PMID:21603606
- PGRP-LA: (adult stage, RT-PCR) PMID:23922788
- Rif1: (adult stage, western) PMID:26022086; (adult stage, immunohistochemistry) PMID:26022086
- mei-41: (adult stage, northern) PMID:7671309; (oogenesis, northern) PMID:7671309
- Porin2: (adult stage, RT-PCR) PMID:18686020; (adult stage, western) PMID:18686020
- zld: (adult stage, RNA in situ) PMID:18931655
- spz: (adult stage, northern) PMID:8124709; (oogenesis, northern) PMID:8124709
- chb: (adult stage, western) PMID:10747094
- Cf2: (oogenesis, nuclease protection assay) PMID:1411512; (adult stage, nuclease protection assay) PMID:1411512; 2 more
- Hira: (adult stage, northern) PMID:9611274
- I-2: (adult stage, western) PMID:18689877
- Tsf1: (adult stage, immunohistochemistry) PMID:35781032
- yemG2.8: (adult stage, dot blot) PMID:2439394; (adult stage, dot blot) PMID:1699639; 2 more
- Yp2: (adult stage, in situ reporter) PMID:3919395; (oogenesis, in situ reporter) PMID:3919395
- BHD: (adult stage, in situ reporter) PMID:23799055; (oogenesis, in situ reporter) PMID:23799055
- Src64B: (oogenesis, dot blot) PMID:3923437; (adult stage, dot blot) PMID:3923437
- me31B: (adult stage, immunohistochemistry) PMID:20679393; (oogenesis, immunohistochemistry) PMID:20679393; 1 more
- Lgr3: (adult stage, RT-PCR) PMID:25064813
- yin: (adult stage, northern) PMID:9038337
- glob1: (oogenesis stage S7, RNA in situ) PMID:12048208; (oogenesis stage S12, RNA in situ) PMID:12048208; 15 more
- Dpy-30L1: (adult stage, in situ reporter) PMID:18588663
- Tbh: (adult stage, immunohistochemistry) PMID:14623230
- Akt: (adult stage, western) PMID:15712201
- Hsc70-4: (adult stage, mass spec) PMID:19101615
- armi (armitage): (adult stage, western) PMID:20966047; (adult stage, immunohistochemistry) PMID:20966047
- wisp: (oogenesis stage S9, immunohistochemistry) PMID:18434412; (oogenesis stage S5, immunohistochemistry) PMID:18434412; 6 more
- Cul2: (adult stage, in situ reporter) PMID:21869472; (oogenesis, immunohistochemistry) PMID:26206612
- GstE14 (Glutathione S transferase E14): (adult stage, RT-PCR) PMID:25300303
- G9a: (adult stage, RT-PCR) PMID:20002223
- Cndp2: (adult stage, western) PMID:30885138
- Ank (Ankyrin): (adult stage, northern) PMID:7937942; (oogenesis, northern) PMID:7937942
- asun: (adult stage, northern) PMID:9799434
- ras: (adult stage, northern) PMID:7476879; (oogenesis, northern) PMID:7476879
- usp (ultraspiracle): (oogenesis, northern) PMID:2120114; (adult stage, northern) PMID:2120114
- fz: (adult stage, northern) PMID:2174014; (adult stage, RNA in situ) PMID:7923941; 2 more
- CycC: (oogenesis, transcript expression) PMID:1836192; (adult stage, transcript expression) PMID:1836192
- morgue: (adult stage, RT-PCR) PMID:12021772
- Dsp1: (adult stage, western) PMID:9883584
- vas: (adult stage, RT-PCR) PMID:14973291; (oogenesis, immunohistochemistry) PMID:2384213; 6 more
- alphaTub84B: (adult stage, mass spec) PMID:19101615; (adult stage, in situ reporter) PMID:8065369; 1 more
- HP1c: (adult stage, RT-PCR) PMID:22737079
- RanBPM (Ran-binding protein M): (adult stage, immunohistochemistry) PMID:18762575
- moon (moonshiner): (adult stage, transcript expression) PMID:28847004
- Tudor-SN (Tudor staphylococcal nuclease): (adult stage, immunohistochemistry) PMID:26808625; (adult stage, western) PMID:26808625
- Egfr: (third instar larval stage, RNA in situ) PMID:1674921; (larval stage, RNA in situ) PMID:3093080; 1 more
- Nup205: (adult stage, in situ reporter) PMID:18245337
- CabP23: (oogenesis, western) PMID:2123095; (adult stage, western) PMID:2123095
- MED6: (adult stage, immunohistochemistry) PMID:11438678
- HnRNP-K: (adult stage, western) PMID:10523673
- bam: (oogenesis, transcript expression) PMID:2279698; (adult stage, transcript expression) PMID:2279698
- piwi (P-element induced wimpy testis): (oogenesis, RNA in situ) PMID:9851978; (adult stage, RNA in situ) PMID:9851978; 1 more
- Ssrp: (oogenesis, transcript expression) PMID:7688122; (adult stage, transcript expression) PMID:7688122
- Sry-beta: (third instar larval stage, in situ reporter) PMID:7700229
- Art9 (Arginine methyltransferase 9): (oogenesis, northern) PMID:14705965; (adult stage, northern) PMID:14705965
- HP1b: (adult stage, RT-PCR) PMID:22737079
- lok: (adult stage, northern) PMID:9507063; (oogenesis, northern) PMID:9507063
- spri (sprint): (adult stage, northern) PMID:11231087
- DCTN1-p150: (oogenesis, northern) PMID:7593168; (adult stage, northern) PMID:7593168
- csul: (oogenesis, northern) PMID:14705965; (adult stage, northern) PMID:14705965
- stil: (third instar larval stage, immunohistochemistry) PMID:10101125; (adult stage, immunohistochemistry) PMID:10101125; 1 more
- hts: (oogenesis, RNA in situ) PMID:1340461; (oogenesis, northern) PMID:1340461; 2 more
- Thor: (adult stage, northern) PMID:10811906; (oogenesis, northern) PMID:10811906
- Pka-C1 (Protein kinase, cAMP-dependent, catalytic subunit 1): (adult stage, protein function) PMID:10451922
- Fuca: (adult stage, RT-PCR) PMID:18556148
- DCP2: (adult stage, western) PMID:32007453
- Start1: (adult stage, RT-PCR) PMID:14745013
- hfp: (adult stage, northern) PMID:11879639; (oogenesis, immunohistochemistry) PMID:11879639
- Rm62: (adult stage, western) PMID:20196121
- lt: (adult stage, northern) PMID:2111263
- Cat: (pharate adult stage P12(ii), immunohistochemistry) PMID:15101064; (pupal stage P5(i), immunohistochemistry) PMID:15101064; 29 more
- Cp15: (adult stage, protein expression) PMID:3133147
- rin: (adult stage, mass spec) PMID:19101615
- orb2: (adult stage, western) PMID:21900268; (adult stage, RT-PCR) PMID:21900268
- tral: (adult stage, mass spec) PMID:19101615
- BigH1: (adult stage, western) PMID:24055651
- SCaMC: (adult stage, RNA in situ)
- Lip3: (adult stage, northern) PMID:9566193
- gbb: (adult stage, RT-PCR) PMID:14973291
- yemG9.5: (adult stage, dot blot) PMID:2439394; (oogenesis, dot blot) PMID:2439394; 2 more
- bbg: (adult stage, RT-PCR) PMID:23173089
- Capr: (adult stage, mass spec) PMID:19101615
- papi: (adult stage, RT-PCR) PMID:21447556
- spn-D: (adult stage, northern) PMID:14504227
- yl: (oogenesis, northern) PMID:7878005; (adult stage, northern) PMID:7878005
- aop: (adult stage, immunohistochemistry) PMID:10079364
- MAPk-Ak2: (oogenesis, RNA in situ) PMID:7590268; (adult stage, northern) PMID:7590268; 2 more
- Sod1: (adult stage, immunohistochemistry) PMID:15019982; (P-stage, immunohistochemistry) PMID:15019982; 1 more
- HSPC300: (adult stage, RT-PCR) PMID:17894861
- mbt: (adult stage, northern) PMID:26504165
- Arpc3B: (adult stage, western) PMID:11854308
- rhi: (adult stage, RT-PCR) PMID:22737079
- Mettl3: (adult stage, western) PMID:21873203; (adult stage, northern) PMID:21873203
- Prosalpha3: (third instar larval stage, in situ reporter) PMID:12421421; (second instar larval stage, in situ reporter) PMID:12421421
- Syp: (adult stage, western) PMID:23213441
- yem: (adult stage, dot blot) PMID:1699639; (oogenesis, dot blot) PMID:1699639; 2 more
- Sox100B: (adult stage, immunohistochemistry) PMID:19339815
- Det: (adult stage, RNA in situ) PMID:10764741
- alphaTub84D: (oogenesis, northern) PMID:2492961; (adult stage, northern) PMID:2492961
- PRAS40: (adult stage, RT-PCR) PMID:22264732
- RpL8: (adult stage, northern) PMID:10333574
- yemG4: (adult stage, RNA in situ) PMID:1699639; (oogenesis, RNA in situ) PMID:1699639; 2 more
- CG10561: (adult stage, dot blot) PMID:2874495
- mst (misato): (adult stage, northern) PMID:9520435; (oogenesis, northern) PMID:9520435
- Vps4: (adult stage, western) PMID:19194501
- Pebp1 (Phosphatidylethanolamine-binding protein 1): (adult stage, western) PMID:19309003; (adult stage, RT-PCR) PMID:19309003
- Fkbp39: (oogenesis, northern) PMID:7538962; (adult stage, northern) PMID:7538962
- Tet: (adult stage, western) PMID:25936838
- Fs(2)Ket: (adult stage, western) PMID:11102382
- eIF3i (eukaryotic translation initiation factor 3 subunit i): (adult stage, mass spec) PMID:19101615
- Klp68D: (adult stage, northern) PMID:1924306
- Abl: (adult stage, dot blot) PMID:3923437; (oogenesis, dot blot) PMID:3923437
- crq: (third instar - cleared gut stage, RNA in situ) PMID:21948708
- Atg8a: (adult stage, immunohistochemistry) PMID:26625957; (oogenesis, immunohistochemistry) PMID:26625957
- BicD: (adult stage, northern) PMID:2576013; (adult stage, RNA in situ) PMID:1959135; 3 more
- Pat1: (adult stage, western) PMID:20630947
- gcl: (oogenesis, northern) PMID:1380406; (adult stage, northern) PMID:1380406
- betaTub60D: (oogenesis, RNA in situ) PMID:2492243; (pupal stage, RNA in situ) PMID:2492243
- RacGAP84C: (oogenesis, RT-PCR) PMID:8654933; (adult stage, RT-PCR) PMID:8654933
- ndl: (adult stage, northern) PMID:7671306
- msopa (male-specific opa containing gene): (adult stage, western) PMID:15979005
- xmas: (adult stage, western) PMID:29779104; (adult stage, northern) PMID:29779104
- par-1: (adult stage, western) PMID:10878812
- PDZ-GEF: (adult stage, RNA in situ) PMID:16573734
- osk (oskar): (adult stage, northern) PMID:14993189
- Octbeta3R: (adult stage, RT-PCR) PMID:25353988
- CG6712: (adult stage, northern) PMID:10906465
- Rad1: (adult stage, RT-PCR) PMID:17327271
- lectin-37Da: (adult stage, RT-PCR) PMID:16475980
- Cbp80: (adult stage, mass spec) PMID:19101615
- pum: (oogenesis, RNA in situ) PMID:1459455; (adult stage, RNA in situ) PMID:1459455
- Psc: (adult stage, RNA in situ) PMID:7687213; (oogenesis, RNA in situ) PMID:7687213
- slbo: (adult stage, northern) PMID:1459454; (oogenesis, northern) PMID:1459454
- neb: (oogenesis, RNA in situ) PMID:9230081; (adult stage, RNA in situ) PMID:9230081
- tra2 (transformer 2): (adult stage, in situ reporter) PMID:2116360
- MCPH1: (adult stage, immunohistochemistry) PMID:17895363; (adult stage, western) PMID:17895362
- Cp18: (adult stage, protein expression) PMID:3133147
- l(3)73Ah: (oogenesis, northern) PMID:7590267; (adult stage, northern) PMID:7590267
- RpS3A: (adult stage, mass spec) PMID:19101615
- su(Hw): (oogenesis, northern) PMID:2462523; (adult stage, northern) PMID:2462523
- Hrb98DE: (adult stage, northern) PMID:2104660; (adult stage, mass spec) PMID:19101615; 3 more
- Psi: (adult stage, northern) PMID:7867926; (oogenesis, northern) PMID:7867926
- Cp38: (adult stage, protein expression) PMID:3133147
- Top1: (adult stage, northern) PMID:9602125
- Hrb27C: (adult stage, northern) PMID:7867926; (adult stage, western) PMID:15056611; 1 more
- Art7: (oogenesis, northern) PMID:14705965; (adult stage, northern) PMID:14705965
- tapas: (adult stage, western) PMID:25287931; (adult stage, RT-PCR) PMID:25287931
- qkr54B: (adult stage, northern) PMID:9804767; (oogenesis, northern) PMID:9804767
- TER94: (adult stage, mass spec) PMID:19101615; (adult stage, northern) PMID:10564274; 1 more
- arx: (adult stage, RT-PCR) PMID:23913921
- yuri: (adult stage, western) PMID:18477609
- Baldspot (baldspot): (adult stage, northern) PMID:17666430
- Acp62F: (adult stage, western) PMID:15979005
- Gbeta13F: (adult stage, RNA in situ) PMID:1910788
- Prp3: (adult stage, northern) PMID:12442900
- shu: (adult stage, western) PMID:10978289; (adult stage, immunohistochemistry) PMID:10978289
- Cp16 (Chorion protein 16): (adult stage, protein expression) PMID:3133147
- CASK: (adult stage, northern) PMID:8617233; (oogenesis, northern) PMID:8617233
- shn: (oogenesis, RNA in situ) PMID:7774017; (adult stage, RNA in situ) PMID:7774017
- achi: (adult stage, western) PMID:12756170
- c(3)G: (oogenesis, immunohistochemistry) PMID:26625957; (adult stage, western) PMID:14973288; 1 more
- Art4: (oogenesis, western) PMID:14705965; (oogenesis, northern) PMID:14705965; 2 more
- Hmu: (oogenesis, northern) PMID:8662683; (oogenesis, protein function) PMID:8662683; 4 more
- Hr39: (larval stage, RNA in situ) PMID:18077584; (larval stage, in situ reporter) PMID:18077584
- bab2: (prepupal stage, RNA in situ) PMID:11973274; (prepupal stage P1, immunohistochemistry) PMID:11973274
- Octbeta2R: (adult stage, RT-PCR) PMID:25353988
- bab1: (prepupal stage, RNA in situ) PMID:11973274; (prepupal stage P1, immunohistochemistry) PMID:11973274
- l(2)gl (lethal (2) giant larvae): (adult stage, western) PMID:12222562; (oogenesis, western) PMID:12222562
- Lpin: (adult stage, western) PMID:20977671; (adult stage, RT-PCR) PMID:20977671
- Doa: (adult stage, western) PMID:11014821; (adult stage, northern) PMID:7926721; 1 more
- otu: (oogenesis, northern) PMID:1511891; (oogenesis, northern) PMID:3132610; 6 more
- Pop2: (adult stage, western) PMID:15215893; (adult stage, immunohistochemistry) PMID:15215893
- C1GalTA: (adult stage, RT-PCR) PMID:18824562
- Art1: (adult stage, northern) PMID:14705965; (oogenesis, northern) PMID:14705965; 1 more
- jumu: (larval stage, immunohistochemistry) PMID:19301136
- Ced-12: (adult stage, RT-PCR) PMID:18163987
- Hus1-like: (adult stage, RT-PCR) PMID:17327271
- mtSSB: (oogenesis, northern) PMID:8206370; (adult stage, northern) PMID:8206370
- Art3: (adult stage, northern) PMID:14705965; (oogenesis, northern) PMID:14705965
- CycA: (adult stage, northern) PMID:1451670
- CG7054: (adult stage, RT-PCR) PMID:19309003
- anon-89Ba: (adult stage, northern) PMID:9799434
- e(y)3: (adult stage, northern) PMID:19556896; (adult stage, RNA in situ) PMID:19556896; 1 more
- okr: (oogenesis, northern) PMID:9315669; (adult stage, northern) PMID:9315669
- vis: (adult stage, western) PMID:12756170
- Ork1 (Open rectifier K[+] channel 1): (oogenesis, northern) PMID:8917578; (adult stage, northern) PMID:8917578
- Paf-AHalpha: (adult stage, northern) PMID:10737922
- dare: (adult stage, RNA in situ) PMID:10498693
- phr6-4: (oogenesis, northern) PMID:8600518; (adult stage, northern) PMID:8600518
- dgrn: (adult stage, northern) PMID:21486924
- oaf: (oogenesis, RNA in situ) PMID:7768442; (adult stage, RNA in situ) PMID:7768442
- Pngl: (wandering third instar larval stage, RNA in situ) PMID:20479940
- Gp93: (adult stage, mass spec) PMID:19101615
- Ggamma1: (adult stage, northern) PMID:7958961; (oogenesis, northern) PMID:7958961
- rpk: (adult stage, northern) PMID:9545267
- Scm: (adult stage, northern) PMID:8625848; (oogenesis, northern) PMID:8625848; 1 more
- mir-310: (adult stage, in situ reporter) PMID:20615957
- stai (stathmin): (adult stage, western) PMID:20145240
- lost: (adult stage, northern) PMID:21752933
- GC1: (adult stage, RT-PCR) PMID:23850633
- Hrb87F: (adult stage, mass spec) PMID:19101615; (adult stage, northern) PMID:1849257; 1 more
- orb: (adult stage, western) PMID:21900268; (adult stage, western) PMID:14973288
- kz: (oogenesis, northern) PMID:16453754; (adult stage, northern) PMID:16453754
- Myb: (pharate adult stage P13, RNA in situ) PMID:8943042; (pharate adult stage P11(i), RNA in situ) PMID:8943042; 17 more
- Klp61F: (adult stage, northern) PMID:1924306
- E2f2: (adult stage, northern) PMID:11748144
- numb: (adult stage, northern) PMID:2752427; (oogenesis, northern) PMID:2752427
- Ube3a (Ubiquitin protein ligase E3A): (adult stage, immunohistochemistry) PMID:27232889; (oogenesis, immunohistochemistry) PMID:27232889
- aub: (adult stage, in situ reporter) PMID:9927466; (adult stage, northern) PMID:9927466
- Cp36: (adult stage, protein expression) PMID:3133147
- eEF2 (eukaryotic translation elongation factor 2): (adult stage, mass spec) PMID:19101615
- lin-52: (adult stage, RNA in situ) PMID:21570388
- yemG3c: (oogenesis, dot blot) PMID:2439394; (oogenesis, RNA in situ) PMID:1699639; 2 more
- dl: (oogenesis, northern) PMID:6434990; (adult stage, western) PMID:2598266; 1 more
- Art8: (oogenesis, northern) PMID:14705965; (adult stage, northern) PMID:14705965
- porin: (adult stage, western) PMID:18686020; (adult stage, RT-PCR) PMID:18686020
- Gyf: (adult stage, mass spec) PMID:19101615
- dor: (adult stage, western) PMID:10549280
- eIF4E1 (eukaryotic translation initiation factor 4E1): (adult stage, western) PMID:22833128; (adult stage, mass spec) PMID:19101615
- Ddx56: (adult stage, northern) PMID:9520435; (oogenesis, northern) PMID:9520435
- kel: (oogenesis, western) PMID:9118811; (oogenesis, northern) PMID:8453663; 2 more
- Fmr1: (adult stage, immunohistochemistry) PMID:20679393; (adult stage, northern) PMID:11046149; 1 more
- Spn88Ea: (adult stage, northern) PMID:18956323
- EcR: (adult stage, western) PMID:10757764
- bel: (adult stage, western) PMID:21730191
- dsx (doublesex): (adult stage, in situ reporter) PMID:20454565
- Art6: (oogenesis, northern) PMID:14705965; (adult stage, northern) PMID:14705965
- cnn: (adult stage, northern) PMID:9548723; (adult stage, western) PMID:9548723; 1 more
- Ntf-2: (adult stage, northern) PMID:11943764
- anon-89Bb: (adult stage, northern) PMID:9799434
- Cbl: (adult stage, western) PMID:16844358
- mio: (adult stage, western) PMID:14973288
- nop5: (adult stage, in situ reporter) PMID:10640717; (adult stage, RNA in situ) PMID:10640717; 1 more
- mei-S332: (adult stage, northern) PMID:7585942; (oogenesis, northern) PMID:7585942
- Acp36DE: (adult stage, western) PMID:15979005
- anon-56Cc: (oogenesis, northern) PMID:9420336; (adult stage, northern) PMID:9420336
- eIF4G1: (adult stage, mass spec) PMID:19101615
- Ppt1: (adult stage, protein function) PMID:12909364; (adult stage, northern) PMID:12909364
- mei-P26 (meiotic P26): (adult stage, western) PMID:19952109
- heca: (third instar larval stage, in situ reporter) PMID:8575315; (oogenesis, in situ reporter) PMID:8575315
- Sam-S: (adult stage, northern) PMID:8150093
- sn: (oogenesis stage S12, northern) PMID:1723709; (oogenesis stage S14, northern) PMID:1723709; 14 more
- lds: (oogenesis, northern) PMID:1916263; (adult stage, northern) PMID:1916263
- cup: (adult stage, mass spec) PMID:19101615; (oogenesis, northern) PMID:9118812; 1 more
- lqfR: (adult stage, immunohistochemistry) PMID:22043285
- daw: (adult stage, RT-PCR) PMID:24244197
- RpS2: (adult stage, transcript expression) PMID:8441641; (oogenesis, transcript expression) PMID:8441641
- CYLD (Cylindromatosis): (adult stage, immunohistochemistry) PMID:17553907
- Hsp83: (adult stage, mass spec) PMID:19101615
- ea: (oogenesis, northern) PMID:2492450; (adult stage, northern) PMID:2492450
- gce: (adult stage, RT-PCR) PMID:21968404
- Cyfip (Cytoplasmic FMR1 interacting protein): (adult stage, northern) PMID:12818175
- Gprk2: (adult stage, northern) PMID:9217001; (oogenesis, immunohistochemistry) PMID:9217001; 2 more
- didum (dilute class unconventional myosin): (adult stage, northern) PMID:9839940
- shi (shibire): (adult stage, RNA in situ) PMID:1478960; (oogenesis, RNA in situ) PMID:1478960
- pes: (third instar - cleared gut stage, RNA in situ) PMID:21948708; (third instar - uncleared gut stage, RNA in situ) PMID:21948708; 1 more
- kek1: (oogenesis, in situ reporter) PMID:8812109; (adult stage, in situ reporter) PMID:8812109; 1 more
- stc: (oogenesis, northern) PMID:8524296; (adult stage, northern) PMID:8524296
- chic: (adult stage, northern) PMID:1339308; (oogenesis, northern) PMID:1339308
- Pka-R1: (adult stage, western) PMID:14993189
- His3.3B (Histone H3.3B): (oogenesis, northern) PMID:7557364; (adult stage, northern) PMID:7557364
- ref(2)P: (adult stage, northern) PMID:2557263
- PolE4: (adult stage, in situ reporter) PMID:19150446
- Cen: (adult stage, western) PMID:19427213
- Act5C: (adult stage, in situ reporter) PMID:18245854
- fs(1)Yb (female sterile (1) Yb): (adult stage, immunohistochemistry) PMID:20966047
- RpL5 (Ribosomal protein L5): (adult stage, mass spec) PMID:19101615
- RpS27A: (adult stage, northern) PMID:8068011
- Ctps: (adult stage, immunohistochemistry) PMID:23459760
- Arts: (adult stage, RT-PCR) PMID:29459709
- Hen1: (adult stage, RT-PCR) PMID:17604629
- spoon: (oogenesis, RNA in situ) PMID:21983075
- eIF2γ: (adult stage, mass spec) PMID:19101615
- sro (shroud): (adult stage, RNA in situ) PMID:20501590
- goe: (third instar larval stage, RNA in situ) PMID:25420147; (third instar larval stage, in situ reporter) PMID:25420147
- Tehao: (adult stage, western) PMID:11881810
- eIF2α: (adult stage, mass spec) PMID:19101615
- gd: (adult stage, northern) PMID:9618496; (adult stage, western) PMID:9618496; 2 more
- mdlc: (adult stage, immunohistochemistry) PMID:24026126
- Mrtf: (adult stage, western) PMID:15239956
- Cdk7: (adult stage, northern) PMID:9450931
- Adh: (oogenesis, immunohistochemistry) PMID:1617695; (adult stage, immunohistochemistry) PMID:1617695
- PolQ (DNA polymerase theta): (oogenesis stage S6, immunohistochemistry) PMID:15961355; (oogenesis, northern) PMID:8816490; 3 more
- anon-56Cb: (adult stage, northern) PMID:9420336; (oogenesis, northern) PMID:9420336
- janA: (third instar larval stage, in situ reporter) PMID:7700229
- sisRNA:1: (adult stage, northern) PMID:26504165
- Pdp1: (adult stage, northern) PMID:9409684
- betaTub56D: (oogenesis, western) PMID:1903298; (adult stage, western) PMID:1903298
- yps: (adult stage, mass spec) PMID:19101615
- Met: (adult stage, RT-PCR) PMID:21968404
- U2A: (adult stage, immunohistochemistry) PMID:27035939
- bic: (adult stage, northern) PMID:10631177
- bcd: (oogenesis, transcript expression) PMID:2483989
- fl(2)d: (adult stage, western) PMID:10790389
- alphaTub67C (alpha-Tubulin at 67C): (oogenesis, northern) PMID:2492961; (adult stage, western) PMID:2492961; 2 more
- Ras64B: (adult stage, in situ reporter) PMID:8404533; (oogenesis, in situ reporter) PMID:8404533
- sov: (adult stage, transcript expression) PMID:31558581
- Atg12: (oogenesis, immunohistochemistry) PMID:26625957; (adult stage, immunohistochemistry) PMID:26625957
- Ddc: (adult stage, northern) PMID:3917412; (adult stage, transcript expression) PMID:2874495; 1 more
- mira (miranda): (oogenesis, western) PMID:18930123
- sbr: (adult stage, northern) PMID:20214956; (oogenesis, transcript expression) PMID:26621383; 1 more
- wbl: (adult stage, northern) PMID:9420336; (oogenesis, northern) PMID:9420336
- Pabp2: (adult stage, northern) PMID:10481015
- RpS3: (adult stage, mass spec) PMID:19101615
- twin: (adult stage, immunohistochemistry) PMID:15215893; (adult stage, western) PMID:15215893
- Klp67A: (adult stage, northern) PMID:1924306
- Cp19: (adult stage, protein expression) PMID:3133147
- CalpA: (larval stage, RNA in situ) PMID:7823949; (oogenesis, RNA in situ) PMID:7823949
- br: (oogenesis, northern) PMID:1291155; (adult stage, northern) PMID:1291155
- Art2: (adult stage, northern) PMID:14705965; (oogenesis, northern) PMID:14705965
